Organism: Rattus norvegicus
Source: Rat Genome Database disease ontology annotations
Evidence codes: ISO sequence orthology; ISS sequence or structural similarity

Genes annotated directly (2):
- Spag1 (sperm associated antigen 1): ISO from ClinVar PMID:25741868
- Vps13b (vacuolar protein sorting 13 homolog B): ISO from OMIM; ISO from CTD PMID:12730828; ISO from ClinVar PMID:12730828; 1 more

Disease: Cohen syndrome
A syndrome characterized by facial dysmorphism, microcephaly, truncal obesity, impaired intellectual development, progressive retinopathy, and intermittent congenital neutropenia that has material basis in homozygous or compound heterozygous mutation in the VPS13B gene on chromosome 8q22.2.
Identifier: DOID:0111590
Synonyms: CHS1; COH; COH1; hypotonia, obesity, and prominent incisors; Norio syndrome; obesity-hypotonia syndrome
Parent terms: is a autosomal recessive disease; is a intellectual disability; is a microcephaly; is a myopia; is a syndrome; is a Muscle Hypotonia; is a Developmental Disabilities; is a obesity
